# Rhinitis

Organism: Homo sapiens
Source: Human Phenotype Ontology gene annotations

Inflammation of the nasal mucosa with nasal congestion.

Genes with this phenotype in their diseases (49):
- ARL6 (ARF like GTPase 6): Bardet-Biedl syndrome (ORPHA:110, occasional)
- BBIP1 (BBSome interacting protein 1): Bardet-Biedl syndrome (ORPHA:110, occasional)
- BBS1 (Bardet-Biedl syndrome 1): Bardet-Biedl syndrome (ORPHA:110, occasional)
- BBS10 (Bardet-Biedl syndrome 10): Bardet-Biedl syndrome (ORPHA:110, occasional)
- BBS12 (Bardet-Biedl syndrome 12): Bardet-Biedl syndrome (ORPHA:110, occasional)
- BBS2 (Bardet-Biedl syndrome 2): Bardet-Biedl syndrome (ORPHA:110, occasional)
- BBS4 (Bardet-Biedl syndrome 4): Bardet-Biedl syndrome (ORPHA:110, occasional)
- BBS5 (Bardet-Biedl syndrome 5): Bardet-Biedl syndrome (ORPHA:110, occasional)
- BBS7 (Bardet-Biedl syndrome 7): Bardet-Biedl syndrome (ORPHA:110, occasional)
- BBS9 (Bardet-Biedl syndrome 9): Bardet-Biedl syndrome (ORPHA:110, occasional)
- BLM (BLM RecQ like helicase): Bloom syndrome (ORPHA:125, occasional)
- CEP19 (centrosomal protein 19): Bardet-Biedl syndrome (ORPHA:110, occasional)
- CEP290 (centrosomal protein 290): Bardet-Biedl syndrome (ORPHA:110, occasional)
- CFAP298 (cilia and flagella associated protein 298): primary ciliary dyskinesia 26 (OMIM:615500)
- CFAP300 (cilia and flagella associated protein 300): ciliary dyskinesia, primary, 38 (OMIM:618063)
- CFAP418 (cilia and flagella associated protein 418): Bardet-Biedl syndrome (ORPHA:110, occasional)
- CIITA (class II major histocompatibility complex transactivator): Immunodeficiency by defective expression of MHC class II (ORPHA:572, frequent)
- CLPB (ClpB family mitochondrial disaggregase): Autosomal dominant severe congenital neutropenia (ORPHA:486, frequent)
- DBH (dopamine beta-hydroxylase): Dopamine beta-hydroxylase deficiency (ORPHA:230, very frequent)
- DNAAF11 (dynein axonemal assembly factor 11): primary ciliary dyskinesia 19 (OMIM:614935, 5/6)
- DNAAF5 (dynein axonemal assembly factor 5): primary ciliary dyskinesia 18 (OMIM:614874, 8/9)
- DRC2 (dynein regulatory complex subunit 2): primary ciliary dyskinesia 27 (OMIM:615504)
- EDA (ectodysplasin A): X-linked hypohidrotic ectodermal dysplasia (OMIM:305100)
- EDARADD (EDAR associated via death domain): ectodermal dysplasia 11B, hypohidrotic/hair/tooth type, autosomal recessive (OMIM:614941, 2/2)
- ELANE (elastase, neutrophil expressed): Autosomal dominant severe congenital neutropenia (ORPHA:486, frequent)
- FLNA (filamin A): Melnick-Needles syndrome (OMIM:309350, 1/1)
- GFI1 (growth factor independent 1 transcriptional repressor): Autosomal dominant severe congenital neutropenia (ORPHA:486, frequent)
- IDUA (alpha-L-iduronidase): Scheie syndrome (ORPHA:93474, occasional); Hurler syndrome (ORPHA:93473, very frequent); Hurler-Scheie syndrome (ORPHA:93476, very frequent)
- IFT172 (intraflagellar transport 172): Bardet-Biedl syndrome (ORPHA:110, occasional)
- IFT27 (intraflagellar transport 27): Bardet-Biedl syndrome (ORPHA:110, occasional)
- IFT74 (intraflagellar transport 74): Bardet-Biedl syndrome (ORPHA:110, occasional)
- LZTFL1 (leucine zipper transcription factor like 1): Bardet-Biedl syndrome (ORPHA:110, occasional)
- MKKS (MKKS centrosomal shuttling protein): Bardet-Biedl syndrome (ORPHA:110, occasional)
- MKS1 (MKS transition zone complex subunit 1): Bardet-Biedl syndrome (ORPHA:110, occasional)
- NPHP1 (nephrocystin 1): Bardet-Biedl syndrome (ORPHA:110, occasional)
- RFX5 (regulatory factor X5): Immunodeficiency by defective expression of MHC class II (ORPHA:572, frequent)
- RFXANK (regulatory factor X associated ankyrin containing protein): Immunodeficiency by defective expression of MHC class II (ORPHA:572, frequent)
- RFXAP (regulatory factor X associated protein): Immunodeficiency by defective expression of MHC class II (ORPHA:572, frequent)
- SCAPER (S-phase cyclin A associated protein in the ER): Bardet-Biedl syndrome (ORPHA:110, occasional)
- SCLT1 (sodium channel and clathrin linker 1): Bardet-Biedl syndrome (ORPHA:110, occasional)
- SDCCAG8 (SHH signaling and ciliogenesis regulator SDCCAG8): Bardet-Biedl syndrome (ORPHA:110, occasional)
- SPAG1 (sperm associated antigen 1): primary ciliary dyskinesia 28 (OMIM:615505)
- SRP19 (signal recognition particle 19): Autosomal dominant severe congenital neutropenia (ORPHA:486, frequent)
- TCIRG1 (T cell immune regulator 1, ATPase H+ transporting V0 subunit a3): Autosomal dominant severe congenital neutropenia (ORPHA:486, frequent)
- TRIM32 (tripartite motif containing 32): Bardet-Biedl syndrome (ORPHA:110, occasional)
- TTC8 (tetratricopeptide repeat domain 8): Bardet-Biedl syndrome (ORPHA:110, occasional)
- WDPCP (WD repeat containing planar cell polarity effector): Bardet-Biedl syndrome (ORPHA:110, occasional)
- ZMYND10 (zinc finger MYND-type containing 10): primary ciliary dyskinesia 22 (OMIM:615444, 4/5)
- ZNF699 (zinc finger protein 699): DEGCAGS syndrome (OMIM:619488, 1/13)

Genes in whose patients this phenotype was looked for and not seen (1):
- SPINK5 : Netherton syndrome (OMIM:256500, 0/1)

Further genes annotated to more specific terms (72):
- ALG12 (ALG12 alpha-1,6-mannosyltransferase)
- BRWD1 (bromodomain and WD repeat domain containing 1)
- CARMIL2 (capping protein regulator and myosin 1 linker 2)
- CCDC39 (coiled-coil domain 39 molecular ruler complex subunit)
- CCDC40 (coiled-coil domain 40 molecular ruler complex subunit)
- CCNO (cyclin O)
- CDSN (corneodesmosin)
- CFAP221 (cilia and flagella associated protein 221)
- CFAP74 (cilia and flagella associated protein 74)
- CLCN7 (Cl-/H+ antiporter 7)
- CLXN (calaxin)
- COX4I2 (cytochrome c oxidase subunit 4I2)
- CPN1 (carboxypeptidase N subunit 1)
- DAW1 (dynein assembly factor with WD repeats 1)
- DNAAF1 (dynein axonemal assembly factor 1)
- DNAAF19 (dynein axonemal assembly factor 19)
- DNAAF2 (dynein axonemal assembly factor 2)
- DNAAF3 (dynein axonemal assembly factor 3)
- DNAAF4 (dynein axonemal assembly factor 4)
- DNAAF6 (dynein axonemal assembly factor 6)
- DNAH1 (dynein axonemal heavy chain 1)
- DNAH11 (dynein axonemal heavy chain 11)
- DNAH5 (dynein axonemal heavy chain 5)
- DNAH7 (dynein axonemal heavy chain 7)
- DNAH9 (dynein axonemal heavy chain 9)
- DNAI1 (dynein axonemal intermediate chain 1)
- DNAI2 (dynein axonemal intermediate chain 2)
- DNAJB13 (DnaJ heat shock protein family (Hsp40) member B13)
- DNAL1 (dynein axonemal light chain 1)
- DOCK8 (dedicator of cytokinesis 8)
- DRC1 (dynein regulatory complex subunit 1)
- DRC4 (dynein regulatory complex subunit 4)
- FOXJ1 (forkhead box J1)
- GAS2L2 (growth arrest specific 2 like 2)
- HYDIN (HYDIN axonemal central pair apparatus protein)
- IGHG2 (immunoglobulin heavy constant gamma 2 (G2m marker))
- IGKC (immunoglobulin kappa constant)
- KRT74 (keratin 74)
- LRRC56 (leucine rich repeat containing 56)
- MCIDAS (multiciliate differentiation and DNA synthesis associated cell cycle protein)
- NEK10 (NIMA related kinase 10)
- NLRP1 (NLR family pyrin domain containing 1)
- NME5 (NME/NM23 family member 5)
- NME8 (NME/NM23 family member 8)
- ODAD1 (outer dynein arm docking complex subunit 1)
- ODAD2 (outer dynein arm docking complex subunit 2)
- ODAD3 (outer dynein arm docking complex subunit 3)
- ODAD4 (outer dynein arm docking complex subunit 4)
- OFD1 (OFD1 centriole and centriolar satellite protein)
- OSBPL2 (oxysterol binding protein like 2)
- OSTM1 (osteoclastogenesis associated transmembrane protein 1)
- PGM3 (phosphoglucomutase 3)
- PLCG2 (phospholipase C gamma 2)
- RAG1 (recombination activating 1)
- RAG2 (recombination activating 2)
- RPGR (retinitis pigmentosa GTPase regulator)
- RSPH1 (radial spoke head component 1)
- RSPH3 (radial spoke head 3)
- RSPH4A (radial spoke head component 4A)
- RSPH9 (radial spoke head component 9)
- SASH3 (SAM and SH3 domain containing 3)
- SIK3 (SIK family kinase 3)
- SLC27A4 (solute carrier family 27 member 4)
- SLC29A3 (solute carrier family 29 member 3)
- SNX10 (sorting nexin 10)
- SPEF2 (sperm flagellar and cilia associated 2)
- SPINK5 (serine peptidase inhibitor Kazal type 5)
- STK36 (serine/threonine kinase 36)
- TAP2 (transporter 2, ATP binding cassette subfamily B member)
- TM2D3 (TM2 domain containing 3)
- TNFSF11 (TNF superfamily member 11)
- TTC12 (tetratricopeptide repeat domain 12)

Identifier: HP:0012384
Synonyms: Nasal inflammation
Parent terms: is a Abnormality of the nose
Child terms with annotated genes: Chronic rhinitis (68); Allergic rhinitis (13)
